DisGeNET Gene-Disease Associations
Organism: Homo sapiens
Source: Harmonizome
Gene-disease associations sourced from curated repositories, GWAS catalogues, animal models and the scientific literature

## Subungual Fibroma
Genes: IFNG, TSC1, TSC2

## Adenocarcinoid Tumor
Genes: ELK3, EPHB1, ERBB2, PAX5, SLC6A2

## Asiderotic Anemia
Genes: GOLPH3, GSTK1, MAPK11, MAPK8, SLCO6A1

## Oculodigitoesophagoduodenal Syndrome
Genes: LRATD1, MYC, MYCN, NES

## Perianal Abscess
The presence of an abscess located around the anus. (Human Phenotype Ontology, HP_0009789)
Genes: ACAD8, IL10RA, IL10RB, IL17A, MNX1

## Major Salivary Gland Carcinoma
Genes: DCLK1, ERBB2

## Sindbis Virus Infection
Genes: BCL2, DICER1, ELAVL1, ISG15, KNG1, UBA7

## Renal Hypodysplasia
Genes: DSTYK, FGF20, GREB1L, PAX2

## Diffuse Leptomeningeal Melanocytosis
Genes: GNA11

## Pancreatic Somatostatinoma
Genes: EPAS1, IFNG, SST

## Mastoiditis
A middle ear disease characterized by an inflammation of the mucosal lining of the mastoid antrum and the mastoid air cell system inside the mastoid process. (Human Disease Ontology, DOID_0060322)
Genes: HEY1, NBN, NT5E, RAG1, RAG2

## Spondyloenchondrodysplasia
Genes: ACP5, GH1

## Flexor Tenosynovitis
Genes: AMBP

## Preeclampsia Postpartum
Genes: PGF

## Pleomorphic Lobular Carcinoma In Situ
Genes: AR, CCL27, ERBB2

## Thoracic Dysplasia
Genes: IFT172, NEK1, WDR19, DYNC2I2, WDR35, DYNC2I1

## Neuroendocrine Tumor Grade 1
Genes: HMGA1, MIB1, MKI67, TP53

## Neoplasm Of Middle Ear
Genes: VHL

## Swine Vesicular Disease
Genes: CD55, CXADR

## Subcutaneous Abscess
Genes: ARG1, CAT

## Advanced Sarcoma
Genes: CTAG1A, CTAG1B, KDR, TP53

## Gender-Based Violence
Genes: IL6

## Deficiency Of Cathepsin C
Genes: CTSC

## Acute Coronary Insufficiency
Genes: REN

## Bladder Polyp
Genes: IL17A, IL17RA, IL17RC, STK11

## Deep Vein Thrombosis Of Lower Limb
Genes: MMP1, MMP2

## Combined D-2- And L-2-Hydroxyglutaric Aciduria
Genes: D2HGDH, EPHA3, IDH1, IDH2, L2HGDH, SLC25A1

## Glomus Vagale Tumor
Genes: SDHAF2, SDHD

## Organic Disease
Genes: S100A12

## Multiple Basal Cell Papillomata
Genes: EGFR

